positive regulation of relaxation of cardiac muscle
Sus scrofa, Gene Ontology annotations

Any process that activates or increases the frequency, rate or extent of relaxation of cardiac muscle.

Identifier: GO:1901899
Synonyms: up regulation of relaxation of cardiac muscle; up-regulation of relaxation of cardiac muscle; upregulation of relaxation of cardiac muscle
Parent terms: is a positive regulation of relaxation of muscle; is a regulation of relaxation of cardiac muscle
Regulates: positively regulates relaxation of cardiac muscle
Aspect: biological process
Evidence codes: IEA electronic annotation

Genes annotated directly (1):
- HRC (histidine rich calcium binding protein): involved in, IEA
